detoxification of zinc ion
Candida tropicalis MYA-3404, Gene Ontology annotations

Any process that reduces or removes the toxicity of zinc ion. These include transport of zinc away from sensitive areas and to compartments or complexes whose purpose is sequestration of zinc ion.

Identifier: GO:0010312
Parent terms: is a detoxification of inorganic compound; part of stress response to zinc ion
Aspect: biological process
Evidence codes: IEA electronic annotation

Genes annotated directly (1):
- CTRG_01413 (cation diffusion facilitator family transporter): acts upstream of or within, IEA
